# lipid droplet fusion

Organism: Xenopus tropicalis
Source: Gene Ontology annotations
Aspect: biological process
Evidence codes: IBA biological aspect of ancestor; IEA electronic annotation

The process by which a single lipid droplet is created from the fusion of two or more lipid droplets.

Genes annotated directly (4):
- cidea (cell death inducing DFFA like effector a): involved in, IBA
- cideb (cell death inducing DFFA like effector b): involved in, IBA
- ldah (lipid droplet associated hydrolase): acts upstream of or within, IEA
- cidec (cell death inducing DFFA like effector c): involved in, IBA

Identifier: GO:0160077
Parent terms: is a lipid droplet organization; is a organelle fusion
